Gene set: Lateral loop
Species: Homo sapiens
Database: Enrichr library Jensen COMPARTMENTS
Set type: proteins located in a subcellular compartment
Resource: http://compartments.jensenlab.org/

Genes (81):
CNTN6, MPDZ, RRM1, JAM3, PMP22, NRG1, SEPTIN6, CLDN19, CNTNAP1, KCNA2, RRM2, PATJ, GAL3ST1, HNRNPL, MPZ, HNRNPLL, SETX, NTN1, NDRG1, MAL, SEPTIN11, EGR2, TWIST1, PTPRZ1, SLC12A6,
GALC, MTMR2, SOX10, DHH, TFF3, SYCP3, SCN8A, KRT1, EPB41L2, LITAF, CD200, KIF1B, TSPAN4, CNP, SMC1B, MFAP4, PRX, SCN2A, TRIM17, HLA-DMA, APTX, HSPB8, CAMP, MARCHF7, PTPRB,
CFAP97, SMC3, MBP, XK, DACT2, CLDN5, MAG, STAG2, UGCG, OPALIN, AKAP13, SBF2, GJC2, TJP2, SPTBN4, UGT8, ARHGEF10, CELF1, SDC3, TDP1, SMC1A, BBOX1, NFASC, TOP1, ERMN,
RAD21, GAN, TFG, MAGI2, GDAP1, MARVELD2
